Organism: Homo sapiens
Source: Harmonizome dataset HMDB Metabolites of Enzymes
Set type: metabolite
Association: protein-metabolite associations by manual literature curation
Measurement: association by literature curation

Genes (34):
MGLL, CD36, DGAT1, APOA5, MOGAT1, PNPLA3, PNPLA4, CETP, CEL, LIPC, APOC3, APOA4, CPT1A, CES1, PNLIPRP2, MOGAT2, LIPF, PNLIP, APOA1, LPL, PNLIPRP1, LIPG, DGAT2, SLC27A1, MOGAT3,
LIPA, P4HB, APOE, MTTP, LIPE, PLB1, APOB, CPT2, CPT1B

Set: TG(20:2n6/18:3(9Z,12Z,15Z)/22:4(7Z,10Z,13Z,16Z))
Link: http://www.hmdb.ca/metabolites/HMDB53567
